enriched in monocytes (IV) (M118.0)
Homo sapiens, Blood transcription modules (Li and others, 2014)

Genes (57):
BCL6 MGAM ADGRE1 PGD TNFRSF1B CD68 IL1R2 RHOU SMARCD3 NAIP LY96 SAMHD1 HAL HCAR3 MPP1 CXCR2 C1orf162 DOK3 HLA-DMB LRRK2 TNFSF13B MYO1F PTGS2 CTSS LYZ
CD4 STEAP4 VNN1 DYSF MCEMP1 LGALS3 EVI5 NACC2 PAK1 DPYD F5 JAML DUSP6 ST3GAL6 TLR1 GPAT3 MTARC1 ACP3 HHEX PADI4 FGD4 TMEM176B ARHGEF10L SLC24A4 EMILIN2
LTBR ACSL1 RNASE6 PID1 CARD9 PTX3 DOCK5
